Transcription factor: OAF1 (oleate-activated transcription factor OAF1)
Species: Saccharomyces cerevisiae
Database: TFLink, small- and large-scale evidence

Targets (799):
AAC1, AAC3, AAH1, ABF2, ACA1, ACC1, ACF2, ACO2, ACS1, ACS2, ADD37, ADD66, ADE1, ADE3, ADH1, ADH2, ADI1, ADO1, ADR1, ADY2, AEP3, AGE2, AGP1, AIM17, AIM2,
AIM34, ALD3, ALD5, ALD6, ALP1, ALT1, ALT2, AMN1, ANP1, ANT1, APD1, APE4, APL4, APM3, AQR1, AQY1, AQY2, ARA2, ARC15, ARC35, ARD1, ARE2, ARG7, ARG80, ARL3,
ARO2, ARO3, ARP2, ASK1, ASK10, ATG19, ATG34, ATG40, ATO2, ATO3, ATP1, ATP11, ATP12, ATP7, AVT3, AVT5, AYR1, BAT2, BDF2, BEM1, BER1, BMH2, BNR1, BOI2, BSC1,
BUB1, BUB3, BUD17, BUD21, CAB4, CAP1, CAR1, CAT2, CBF1, CBP3, CCS1, CCW12, CCW22, CDC12, CDC13, CDC14, CDC21, CDC33, CDC53, CDC6, CHC1, CIN1, CIT1, CIT2, CIT3,
CKS1, CLB1, CLB6, CLC1, CLN1, CLN3, CMC1, CMK2, COA2, COA6, COP1, COR1, COS111, CRC1, CRP1, CRS5, CSR2, CTA1, CTK3, CTL1, CTT1, CUE4, CUE5, CUP1-1, CUP1-2,
CUP2, CUP9, CUZ1, CWC22, CWP2, CYC3, CYC8, CYT1, CYT2, DAN1, DBR1, DCI1, DCP1, DCP2, DDR2, DIA1, DIA3, DIG1, DIP5, DLD2, DOT5, DOT6, DRS1, DUR3, DUS3,
DYN2, EAR1, ECI1, ECM13, ECM29, ECM3, ECM31, ECM33, EDC2, EEB1, EFT1, EGT2, ELO1, ELP4, EMC4, EMP24, ENA1, ERG1, ERG11, ERG20, ERG25, ERG3, ERG8, ERJ5, ERO1,
ERR3, ESA1, ETR1, FAA1, FAA2, FAA4, FAB1, FAS1, FBP1, FCF1, FDH2, FET3, FIT2, FLC2, FMP45, FMP48, FOL3, FOX2, FPR4, FRE2, FRE8, FRK1, FRS2, FSH1, FTR1,
FUM1, FUN12, FZF1, GAC1, GAD1, GAL1, GAL10, GAT1, GAT2, GCV1, GCV3, GDH1, GDT1, GEP3, GET2, GET3, GIC2, GID8, GIM5, GIP3, GIS1, GLC3, GLN1, GLO1, GLT1,
GLY1, GND2, GNP1, GOS1, GPT2, GPX2, GRE1, GRX1, GSC2, GTR1, GTT3, GUA1, GUP2, GUT1, GVP36, GYP6, HAM1, HAP1, HAP2, HAP4, HBT1, HEM4, HFD1, HHF1, HHT1,
HIF1, HIR1, HIS3, HLR1, HMO1, HOG1, HOR7, HRK1, HSH49, HSL7, HSP12, HSP26, HSP31, HSP32, HSP33, HST2, HTA1, HTA2, HTB1, HUA1, HXK2, HXT11, HXT3, HXT5, HYP2,
ICL1, ICT1, IDP2, IDP3, IES6, IFA38, IGD1, IKI1, ILV2, INM1, INO1, IPI3, IPT1, IRA2, IRC15, IRC7, ISM1, ISU1, ISU2, IZH1, IZH2, IZH4, KEL3, KIN1, KIN3,
KIN4, KNH1, KNS1, KRE1, KSP1, KTI12, LDH1, LEE1, LEU4, LIP2, LPX1, LSB1, LSC2, LSM1, LSM3, LSM5, LSM7, LSP1, LYS9, MAK16, MAK31, MAL11, MAP2, MBR1, MCH4,
MCM1, MCM4, MCM6, MCR1, MDH1, MDH2, MDH3, MDJ1, MDS3, MDY2, MED1, MEF1, MEI4, MET13, MET4, MGA1, MGM101, MHP1, MIC12, MIC19, MIC27, MKS1, MLC1, MLP2, MLS1,
MMM1, MMP1, MNN1, MNN2, MNN4, MOD5, MOH1, MOT2, MOT3, MPC3, MRE11, MRF1, MRH4, MRP51, MRP8, MRPL10, MRPL17, MRPL31, MRPL35, MRPL4, MRPL51, MRPL9, MRPS16, MRPS35, MRS3,
MRX3, MSB2, MSC1, MSC6, MSN2, MSN4, MSS1, MSS4, MTD1, MTH1, MTL1, MTR2, MTW1, MUM3, NAG1, NAP1, NCE102, NCP1, NDE1, NDL1, NET1, NIT3, NKP1, NMT1, NNK1,
NNT1, NOC3, NOG1, NOP12, NOP56, NOT5, NPT1, NRG1, NTE1, NTH1, OAC1, OAF1, OAF3, OCA1, OCA5, OLE1, OPI10, OPY1, ORC3, OSW2, OYE2, PAA1, PAC1, PAI3, PAN5,
PCA1, PCK1, PCL1, PCL9, PCM1, PCS60, PCT1, PDR1, PDR15, PDR16, PDR17, PDR5, PDX3, PET127, PEX11, PEX18, PEX25, PEX5, PEX6, PFD1, PFF1, PFK2, PGA2, PHB1, PHM6,
PHM7, PHO11, PHO12, PHO5, PHO80, PHO85, PIP2, PIR3, PKH1, PLB1, PLB3, PMA2, PMI40, PMP1, PMP2, PMP3, PNC1, POG1, POR2, POT1, POX1, PPH22, PRB1, PRE10, PRE5,
PRE6, PRE7, PRE9, PRM4, PRM7, PRP28, PRS3, PRY1, PRY3, PSF3, PSP1, PTC7, PTK1, PTP3, PTR2, PUG1, PUP2, PUS2, PUT1, PUT2, PUT4, PXA1, PXA2, PYC1, QCR6,
QDR1, RAD16, RAD2, RAD23, RAD54, RAS1, RAS2, RAT1, RAV2, RBG1, RCF2, RCN2, RCR1, RDI1, REV7, RFA2, RFC3, RFC5, RFX1, RGI2, RGS2, RHO2, RHO3, RHO5, RIB3,
RIM101, RIM4, RIM8, RLP24, RLP7, RMD5, RMI1, RNA1, RNH202, RNR2, RNR4, ROT1, ROX1, RPB11, RPB5, RPC34, RPI1, RPL12A, RPL13B, RPL15B, RPL19A, RPL25, RPL26A, RPL39, RPL40A,
RPM2, RPN10, RPN8, RPS10A, RPS16A, RPS1A, RPS1B, RPS21B, RPS22A, RPS22B, RPS23A, RPS24B, RPS26B, RPS30B, RPS4A, RPS6A, RPS6B, RPS7B, RPT5, RRN11, RRN6, RRP42, RRP46, RRP7, RRP8,
RRT6, RSB1, RSF2, RSM10, RSM19, RSM7, RSN1, RTC3, RTC5, RTS3, RTT109, RVS161, SAM3, SAM35, SAM4, SAP4, SCD6, SCP1, SCS7, SCT1, SCW10, SDH1, SDL1, SDP1, SDS23,
SDS24, SEC17, SEC28, SEC72, SED1, SED5, SEO1, SER1, SET5, SFG1, SFK1, SFL1, SGA1, SGS1, SHE10, SHH3, SHH4, SHP1, SIC1, SIL1, SIP18, SIT4, SKI6, SKI7, SKS1,
SKY1, SLM4, SLM5, SLP1, SLS1, SLU7, SLX9, SMB1, SMK1, SML1, SMT3, SNA2, SND1, SND3, SNF11, SNO4, SNQ2, SNX3, SOH1, SOK2, SOR1, SPG4, SPO20, SPO24, SPO73,
SPP2, SPR1, SPS100, SPS18, SPS19, SPS22, SPT16, SPT8, SRB2, SRB8, SRN2, SRP40, SRV2, SSA3, SSA4, SSF1, SSU1, SSY1, STE13, STL1, STO1, STP3, STP4, SUE1, SUL1,
SUR1, SUR2, SUT1, SVL3, SVS1, SWI1, TAF14, TAF6, TAF7, TAF8, TBS1, TCB3, TDA1, TDA6, TEC1, TEF1, TEM1, TEP1, TES1, TFS1, TGL3, TGS1, THG1, TIF34, TIM13,
TIM21, TIM23, TIM50, TIP1, TIP20, TIP41, TKL2, TLD1, TMA17, TMC1, TNA1, TOA1, TOM71, TOS3, TOS4, TOS6, TOS8, TPD3, TPO1, TPO2, TPO3, TPO4, TPS1, TPT1, TRE2,
TRF5, TRM112, TRM13, TRM8, TRZ1, TSC10, TSL1, TUB3, TY3A-G, TY3B-G, TYE7, TYR1, UBA2, UBC6, UBX6, UFO1, UGA2, UGA3, UIP3, UME6, UPC2, USV1, UTH1, UTP14, UTR2,
VHR1, VHS1, VHT1, VID22, VID24, VMA2, VMA4, VMA7, VMA8, VNX1, VPS27, VPS33, VTC1, VTH2, VTI1, WHI2, WSC4, WTM1, WTM2, XBP1, XDJ1, YAK1, YAP1, YAP1802, YAT1,
YAT2, YCK1, YET1, YFH1, YGK3, YGP1, YJU3, YLF2, YND1, YNG1, YNK1, YPC1, YPK9, YPT10, YPT6, YRA2, YRB1, YRF1-6, YRO2, ZDS2, ZEO1, ZIM17, ZRG8, ZWF1
